microRNA set: retrograde transport, plasma membrane to Golgi (GO:0035526)
Species: Homo sapiens
Database: miEAA, GO Annotations indirect mature

microRNAs (126):
hsa-miR-10a-5p, hsa-miR-10b-5p, hsa-miR-122-5p, hsa-miR-1273h-5p, hsa-miR-1277-5p, hsa-miR-1287-5p, hsa-miR-129-5p, hsa-miR-1324, hsa-miR-139-5p, hsa-miR-142-3p, hsa-miR-1470, hsa-miR-149-3p, hsa-miR-153-3p, hsa-miR-1827, hsa-miR-190a-3p, hsa-miR-211-3p, hsa-miR-218-2-3p, hsa-miR-219a-1-3p, hsa-miR-224-5p, hsa-miR-302a-5p, hsa-miR-30b-3p, hsa-miR-30c-1-3p, hsa-miR-30c-2-3p, hsa-miR-3122, hsa-miR-3135b,
hsa-miR-3136-3p, hsa-miR-3163, hsa-miR-3165, hsa-miR-328-3p, hsa-miR-339-5p, hsa-miR-3613-3p, hsa-miR-3614-5p, hsa-miR-3665, hsa-miR-3672, hsa-miR-3680-3p, hsa-miR-3689a-3p, hsa-miR-3689b-3p, hsa-miR-3689c, hsa-miR-377-5p, hsa-miR-383-3p, hsa-miR-3907, hsa-miR-3909, hsa-miR-3912-5p, hsa-miR-3913-5p, hsa-miR-410-3p, hsa-miR-4257, hsa-miR-4273, hsa-miR-4421, hsa-miR-4433a-3p, hsa-miR-4436a,
hsa-miR-4469, hsa-miR-448, hsa-miR-4506, hsa-miR-450a-1-3p, hsa-miR-450b-5p, hsa-miR-4524b-3p, hsa-miR-4633-3p, hsa-miR-4667-3p, hsa-miR-4668-5p, hsa-miR-4677-5p, hsa-miR-4684-5p, hsa-miR-4685-5p, hsa-miR-4700-3p, hsa-miR-4716-5p, hsa-miR-4728-5p, hsa-miR-4736, hsa-miR-4768-3p, hsa-miR-4786-3p, hsa-miR-4786-5p, hsa-miR-487a-5p, hsa-miR-487b-5p, hsa-miR-5000-3p, hsa-miR-5011-5p, hsa-miR-504-3p, hsa-miR-507,
hsa-miR-548c-3p, hsa-miR-556-3p, hsa-miR-557, hsa-miR-561-3p, hsa-miR-5699-3p, hsa-miR-571, hsa-miR-584-5p, hsa-miR-590-3p, hsa-miR-593-3p, hsa-miR-6089, hsa-miR-6500-3p, hsa-miR-6500-5p, hsa-miR-6504-3p, hsa-miR-6513-5p, hsa-miR-6716-5p, hsa-miR-6732-3p, hsa-miR-6739-3p, hsa-miR-6749-3p, hsa-miR-6779-3p, hsa-miR-6779-5p, hsa-miR-6780a-5p, hsa-miR-6785-5p, hsa-miR-6788-5p, hsa-miR-6799-5p, hsa-miR-6808-5p,
hsa-miR-6818-3p, hsa-miR-6837-5p, hsa-miR-6849-3p, hsa-miR-6852-3p, hsa-miR-6864-3p, hsa-miR-6874-5p, hsa-miR-6880-5p, hsa-miR-6882-5p, hsa-miR-6883-5p, hsa-miR-6893-5p, hsa-miR-6895-3p, hsa-miR-7106-5p, hsa-miR-7113-5p, hsa-miR-7155-3p, hsa-miR-7156-5p, hsa-miR-758-5p, hsa-miR-769-5p, hsa-miR-7843-3p, hsa-miR-7845-5p, hsa-miR-7976, hsa-miR-8055, hsa-miR-8081, hsa-miR-887-5p, hsa-miR-889-3p, hsa-miR-92b-5p,
hsa-miR-940
